KEGG_MEDICUS_REFERENCE_INTEGRIN_ALPHA9BETA1_SIGNALING
Homo sapiens, MSigDB 2026.2.Hs, KEGG MEDICUS pathways

Pathway Definition from KEGG: (VCAM1,OPN,TN,VEGFC/D) -> ITGA9+ITGB1 -> (Adaptor,FAK,Src). Integrin alpha9beta1 signaling. Pathway ID: N01974. Pathway type: Reference. Pathway class: nt06548 Integrin signaling.

Exact source: N01974

Members (28):
- VCL (vinculin)
- LIMS2 (LIM zinc finger domain containing 2)
- PARVA (parvin alpha)
- TLN1 (talin 1)
- FLNA (filamin A)
- TNC (tenascin C)
- TNN (tenascin N)
- FERMT2 (FERM domain containing kindlin 2)
- SPP1 (secreted phosphoprotein 1)
- FERMT3 (FERM domain containing kindlin 3)
- PXN (paxillin)
- ITGA9 (integrin subunit alpha 9)
- LIMS1 (LIM zinc finger domain containing 1)
- ACTN1 (actinin alpha 1)
- TLN2 (talin 2)
- TNR (tenascin R)
- TNXB (tenascin XB)
- VEGFD (vascular endothelial growth factor D)
- FERMT1 (FERM domain containing kindlin 1)
- ITGB1 (integrin subunit beta 1)
- ACTN4 (actinin alpha 4)
- FLNB (filamin B)
- VCAM1 (vascular cell adhesion molecule 1)
- VEGFC (vascular endothelial growth factor C)
- PARVG (parvin gamma)
- SRC (SRC proto-oncogene, non-receptor tyrosine kinase)
- PTK2 (protein tyrosine kinase 2)
- PARVB (parvin beta)
